Organism: Rattus norvegicus
Source: Gene Ontology annotations
Aspect: molecular function
Evidence codes: IPI physical interaction

Genes annotated directly (1):
- Optn (optineurin): enables, IPI with Gtf3a PMID:10756201

GO term: TFIIIA-class transcription factor binding
Binding to an RNA polymerase III transcription factor of the TFIIIA class, one of the factors involved in formation of the preinitiation complex (PIC) at RNA polymerase III promoters.
Identifier: GO:0001155
Parent terms: is a RNA polymerase III general transcription initiation factor binding
